Organism: Bos taurus
Source: Gene Ontology annotations
Aspect: biological process
Evidence codes: IBA biological aspect of ancestor; IEA electronic annotation

Genes annotated directly (2):
- TMEM65 (transmembrane protein 65): involved in, IBA
- TNNI3K (TNNI3 interacting kinase): involved in, IEA

Further genes annotated to more specific terms (3):
ANK2, GJA5, RYR2

GO term: regulation of cardiac conduction
Any process that modulates the frequency, rate or extent of cardiac conduction.
Identifier: GO:1903779
Parent terms: is a regulation of heart contraction
Regulates: regulates cardiac conduction
Child terms with annotated genes: regulation of atrial cardiac muscle cell action potential (3)
